microRNA set: alphav-beta3 integrin-IGF-1-IGF1R complex (GO:0035867)
Species: Mus musculus
Database: miEAA, GO Annotations indirect mature

microRNAs (44):
mmu-miR-322-5p mmu-miR-18a-5p mmu-miR-466i-3p mmu-miR-298-5p mmu-miR-1968-5p mmu-miR-346-3p mmu-miR-3065-5p mmu-miR-3090-5p mmu-miR-362-5p mmu-miR-466k mmu-miR-15a-5p mmu-miR-1894-5p mmu-miR-214-3p mmu-miR-497a-5p mmu-miR-1a-3p mmu-miR-329-3p mmu-miR-362-3p mmu-miR-466l-5p mmu-miR-148b-3p mmu-miR-758-3p mmu-miR-16-5p mmu-miR-296-3p mmu-miR-1906 mmu-miR-883a-5p mmu-miR-30e-5p
mmu-miR-1190 mmu-miR-761 mmu-miR-29a-3p mmu-let-7b-5p mmu-miR-152-3p mmu-miR-7b-5p mmu-miR-466d-5p mmu-miR-133a-3p mmu-miR-494-3p mmu-miR-148a-3p mmu-miR-29b-3p mmu-miR-1907 mmu-miR-677-5p mmu-miR-1960 mmu-miR-223-3p mmu-miR-15b-5p mmu-miR-195a-5p mmu-miR-466i-5p mmu-miR-324-3p
